Microaneurysm
Homo sapiens, DisGeNET, all sources

UMLS: C0333101
Class: Disease or Syndrome

Score below 0.1, mostly text-mined (10):
PLXNA2, VEGFA, APP, LOXL2, MMP9, SERPINE1, POLA1, ANGPTL2, PDGFC, LOXL4
